Organism: Homo sapiens
Source: Rat Genome Database disease ontology annotations
Further genes annotated only to more specific terms: 1901
Evidence codes: EXP inferred from experiment

Genes annotated directly (8):
- NCOA3 (nuclear receptor coactivator 3): EXP from CTD PMID:24134957
- PLAU (plasminogen activator, urokinase): EXP from CTD PMID:16475674
- MMP2 (matrix metallopeptidase 2): EXP from CTD PMID:16475674
- TGFBR2 (transforming growth factor beta receptor 2): EXP from CTD PMID:16489006
- PTGS2 (prostaglandin-endoperoxide synthase 2): EXP from CTD PMID:16489006
- BAP1 (BRCA1 associated deubiquitinase 1): EXP from CTD PMID:25231345
- MMP9 (matrix metallopeptidase 9): EXP from CTD PMID:16475674
- PLOD2 (procollagen-lysine,2-oxoglutarate 5-dioxygenase 2): EXP from CTD PMID:15865105

Disease: Bone Neoplasms
Tumors or cancer located in bone tissue or specific BONES.
Identifier: DOID:9004389
Synonyms: bone neoplasm; bone tumour; neoplasm of bone; osseous tumor
Parent terms: is a bone disease; is a Neoplasms by Site
Child terms with annotated genes: metachondromatosis (1); bone cancer (1893); Skull Neoplasms (27); Bone Metastasis (7)
